# MDA-MB-330

Organism: Homo sapiens
Source: Harmonizome dataset COSMIC Cell Line Gene Mutation Profiles
Set type: cell line
Association: gene-cell line associations by mutation of gene in cell line
Measurement: gene mutation by data aggregation

disease: carcinoma (mammary gland primary) (Cell Line Ontology, CLO_0007635)

Genes (469):
PTPN2 JADE3 CDH20 CNTN4 PKIB MKI67 CACUL1 USP47 VWA8 CPAP OR10J1 ZSCAN20 NGLY1 INTS12 SPON2 PSMB10 PIK3C2B EXOG DACH2 POLA1 TOP2B CACNA1S KMT2E ABCA8 MIA3
ANKFY1 STAT3 DAB2 ABCA13 FXR1 CA9 TAB3 PARP4 TDRD12 GJC3 ZNF487 SLC6A8 PDCD11 KIAA1549 RYR2 EPN3 REV3L TTN TATDN2 WWP1 STXBP5 MUC12 MFSD2A TPH1 RAB38
ATRNL1 PDE4D OR2AG2 SCRG1 DUOXA2 TTC29 KRT16 FASN MUC5AC TXNDC11 SYNE2 CTNNA1 DNAH11 SMCHD1 ASTN2 PCDHB8 TMEM132E FLT4 TNR RIF1 TRIM68 MUC4 PRKCE MTHFR SH3TC2
GSAP KIF26B SEC31B GPER1 FGG BCL9 LIFR SULF1 LENG8 TNK2 GPD1 HCAR1 CBLN4 AGTPBP1 SFXN3 AP2A1 MSH2 DCLRE1A PHC1 PCDHGB4 SLC17A6 MYORG NLRP6 EPHB1 COL6A2
GNB1 NAV1 TPP2 RIN2 ENPP5 KRTAP5-2 WNT11 TP53 KRT10 RAB19 FRMD6 KHNYN NSD1 CASP10 ZNF423 TLK2 IL4R PCDHB4 SLC25A31 TMBIM4 CAPN14 YY1AP1 VRK2 KCNIP3 RUBCN
SMOC1 CDC23 PFKM TASOR PLEKHA2 STON1-GTF2A1L CDKN2B ANKS1A SAP130 LRRTM4 NUP153 MYH9 RNF157 PTBP1 SPEN KIAA0825 SNTG2 BRS3 ZNF732 FOXI2 PALLD ARHGEF18 RPGRIP1 ZCCHC10 SENP5
SEC16A CPEB4 ZCWPW2 TBC1D9B GOLPH3L LILRA5 SLC41A2 MICAL2 HEATR1 OR9Q2 TERT F11 FPR3 ZCCHC13 CDH24 CYP26C1 EPPK1 OTOP2 MRC2 PCDHB2 RAD51AP1 OR52N5 ZNF616 B3GNT6 GATA5
RSAD1 FAM170A EXOC4 DLAT SLC35F3 BOC FDPS IL7 CA6 CNNM4 GPLD1 ARL6IP6 HECTD1 PTPRZ1 TDRD9 CPSF1 TNIP2 EZH1 USP20 NAMPTP1 GRIPAP1 AP4B1 MARS1 CSPG4 LRRC4C
CALB2 TMC8 SLC10A1 HRC GH2 GMEB2 DCHS1 CCDC14 TSHR HRNR TM9SF1 GOLGA4 DHRS7B PCDHGC3 SYT15 ITGA11 GBP7 LOXL2 RFLNA FILIP1 UGT2B17 ANK3 AHNAK2 AMHR2 ZBTB48
IFITM5 ENOX1 BIRC6 MELTF TBCK ENO2 SPG7 BCAS3 SLC1A5 CNOT10 DPY19L4 PCDHGA6 ORM1 GPR179 LTBP1 UEVLD ZNF831 ADCY8 PARP3 RAPGEF6 XPO6 DDX52 ZNF260 USP6NL DDX27
KRTAP10-2 KIF1A NCOR2 MUC5B CUL7 POMGNT1 TMEM186 LRIT3 MECP2 SPTA1 YWHAQ PDZRN3 LPP CCDC13 SLC16A4 KIR3DX1 ADGRV1 FLNB TG UTP20 MYLK4 CYP26B1 OSBPL6 S100A3 FLNC
MYO9A DCAF11 BSN USP45 INCA1 ITGAM CLDN14 C3 ZNF513 SCN8A CRYGC DUSP15 RRP8 C5 OXSR1 MMAB SHE CFAP97 ZC3H14 PCGF2 KCNK6 MUC16 DNAI7 CNR2 ADAM22
DZIP3 ATG7 IGLL1 CORO2A VIM TMEM132D ZC3H11A KLHL41 IMPG2 CTU2 CCL23 OR5D13 ZNF667 ZNF560 PRPF8 HLX ANKRD13B GSTA1 OPCML AKAP12 BCLAF1 ZNF593 OR56A1 ERC2 FANCD2
CIT RLN2 PAFAH1B2 EXOC3L4 RALGAPA1 TNNC1 GABRA6 KANK1 H2BC4 DEGS2 CRYBA1 CHST12 LXN GNAS TRIP11 FRAS1 CCDC85A HECW2 ZDBF2 RREB1 GPR35 GPT IFITM10 NLRP11 KCNH8
CHIA UBP1 LIMCH1 MYO1A NIT1 CNRIP1 SLC34A1 LRPPRC CACNA1D HEATR6 ATXN3L INO80 INHBA NPC2 FCER2 ATP10D CUBN DNAH9 FER1L6 CAPN3 SLC26A9 GCOM1 ALDH7A1 MACROD2 DHX57
MME BIVM GSPT2 DIO2 PHC3 HOXB8 PTPN14 THBS4 OIT3 HIVEP1 PDLIM1 CERS2 CHN2 ADAMTS16 RAB30 DCAF4L1 SART1 MYBPHL ZNF311 MUC15 UIMC1 LINGO4 INPP5B ZNF354A TAF1
OR4C3 MACF1 LTBP4 ZEB1 MROH7 CLCNKB CTSK TRIM6 OMD TRIM5 GCC1 MKRN3 PLEKHH2 GABBR2 PCDHGA12 PIP5K1A SPTBN1 PLB1 GFUS DNAJC3 ALMS1 USP36 NPR2 APOBEC3F HERC6
AOC2 MRPL43 PHACTR2 IQUB FIGNL1 GZMM WDR1 KIR2DL4 KASH5 NEBL BSG SIPA1L2 TARS1 ITSN1 DOP1B OR51H1 OR6B2 ZNF99 TMED8 SNAP91 FAT2 SKIC2 PASD1 NDUFAF1 DNAAF4
RYR3 TBXT KIF21B SLC7A7 JAZF1 TIAM2 KIF15 ACTN2 FAM76B GTF2H3 ZNG1A CATSPER4 GNA13 GALNT14 ZNF805 RPAP2 FAT1 NHS PCDH7
